ZNF395 (zinc finger protein 395)
Homo sapiens, ChEA3, ARCHS4 co-expression library

Content: the 300 genes whose expression follows the factor's most closely across public RNA-seq samples

Co-expressed genes (300):
NDRG1, FGF8, KAT7, CPEB1, NOP53, UBXN6, BHLHE40, EEF1A1P31, MKNK2, HK2, TPT1, JUND, KHNYN, EGLN3, EEIG1, HNRNPL, PSMA4, CHD3, MYO18A, CIC, PLA2G1B, MLLT6, COXFA4, CA9, PNLIPRP2,
ASXL1, LENG8, ZBTB4, SF1, VEGFA, FURIN, SNX33, HDAC7, CTRB2, GIGYF1, H6PD, MNMIP1, ESYT2, BLK, PFKL, TBC1D9B, NFIC, CTRB1, SEMA4B, ARHGEF26, CPA1, ATP5F1B, CYCS, DENND11, NUMA1,
KDM3A, COXFA4L2, SEPTIN9, KLF13, CELA3A, CD79A, IRF2BP2, TOMM5, HNRNPUL1, CDC123, PRDX1, CELA2B, KLK1, GP2, CELA2A, SYCN, CDON, CELA3B, STAT6, BTBD2, RAN, NME1, VPS51, PCBP2, COL1A2,
PRSS2, PSMB5, FOSL2, PFKFB4, PKN1, PRKCSH, CTRC, TNRC18, MTA1, H2AZ1, H1-10, JADE2, INTS3, TLE5, FBRS, BCL2, KDM2A, RAB11FIP1, PPL, NUCB1, SPATA17, SSBP1, CNOT12, PLEKHA2, PSMA2,
PSMA3, CPA2, EEF1E1, ALKBH5, NOP10, CIRBP, NFE2L1, IL4R, PSMD14, APH1A, VEGFB, WDTC1, PRSS1, KDM5C, SREBF2, CTRL, MRPL13, KDM4B, RPS11, PER1, EPS8L2, RPL7A, SNRNP70, RPL12, SRP9,
LDHB, HNRNPUL2, HILPDA, EEF1G, EGLN1, CARD11, ZBED2, ECE1, IFFO2, PNLIP, IL22RA1, CCT5, PNLIPRP1, EEF2, CENPN, MLXIP, GTF3C6, CELSR1, KAT6A, AMY2A, CARMIL2, CHMP4B, PACS1, ANK3, ILF2,
UBALD2, APP, ITPR3, GNB1, TIMM17A, PDIA2, CTDNEP1, FAM53B, EIF4B, SPINK1, PARK7, LTBP3, PSD4, CTDSP2, PSMB1, VAV2, PAX5, TMEM259, VBP1, STAT3, TUBGCP6, MINK1, PSMB7, ISY1-RAB43, DDIT4,
SKP1, DNM2, TNIP1, SNRPC, ZMIZ1, ATP2B4, SAMD1, ETS1, GNAS, SUN1, BAG6, ACAT2, SNRPG, SRP14, BMF, SDK1, FOXK1, CCT2, SMARCA2, PSMD11, BAZ2A, FAM168B, UQCR10, PSMA5, DNAJB2,
PRSS3, ADD1, NIBAN2, CALM2, ADM, PRRC2B, SUB1, AHSA2P, CLPS, PSMA1, POLR2G, JPT1, SUMO1, PRSS3P1, RBX1, MOGS, PSMB3, ACOT7, UCN3, RPL10A, GNG5, ABL1, CSNK1E, NMD3, PSMA7,
NFATC4, PEX6, PKD1P1, MAST4, OBSL1, SGSM2, PRDX3, KMT2B, PLXNB2, GGA2, SRRM2, ZFAND3, WDR82, TCF3, RPL28, RPL13A, AKT1, LTBP4, ANGPTL4, FGF11, ZMIZ2, RPL9P8, CPSF7, PSMA6, SKI,
LSM3, CCNG2, RAPGEF1, CCT6A, CEL, ATXN2L, ATP5MC1, RPS9, BAP1, TRIM29, RPL3, MRPL15, PBX2, PGRMC2, TRIM56, ATP5PO, PCBP1, GRK2, SLC60A2P1, PABPN1, REG1B, MAPKAPK2, NR1D1, EDEM1, RPL23AP42,
SP1, CD19, RPS4X, PPP1R9B, IGFBP3, EML3, UBE2L3, GLRX3, SUN2, UFD1, FBRSL1, MYO1D, PSMC2, SLC16A3, UBTF, ATP5PB, SORBS3, AHDC1, IDH1, ATN1, LMAN1, BNIP3, MRPS7, ERO1A, RBPJL
